tRNA 5'-end processing
Mus musculus, Gene Ontology annotations

The process in which the 5' end of a pre-tRNA molecule is converted to that of a mature tRNA.

Identifier: GO:0099116
Synonyms: tRNA 5' processing
Parent terms: is a RNA 5'-end processing; is a tRNA processing
Child terms with annotated genes: tRNA 5'-leader removal (13); mitochondrial tRNA 5'-end processing (3)
Aspect: biological process
Evidence codes: IBA biological aspect of ancestor

Genes annotated directly (1):
- Thg1l (tRNA-histidine guanylyltransferase 1-like (S. cerevisiae)): involved in, IBA

Further genes annotated to more specific terms (15):
Pop7, Rpp21, Pop1, Rpp38, Rpp25l, Rpp25, Hsd17b10, Rpp30, Rpp40, Ssb, Prorp, Trmt10c, Pop5, Pop4, Rpp14
